ocellus corneagenous cell
Drosophila melanogaster, Alliance of Genome Resources curated wild-type expression

Corneagenous cells of the adult ocellus. The cells form a monolayer that separates the ocellus cornea from the rhabdomeres.

Identifier: FBbt:00004240
Parent terms: is a corneagenous cell; is a sensory organ cell; part of ocellus lens

Genes expressed here (1):
- Crys (Crystallin): (pupal stage, northern) PMID:10049575
